Relations of Homo sapiens SLC2A2 in MSigDB transcription factor motif sets, through Pathway Commons

SLC2A2 has its expression controlled by NR3C1.